Relations of Homo sapiens PSMD3 in MSigDB transcription factor motif sets, through Pathway Commons

PSMD3 has its expression controlled by ATF3; MAZ; MYOD1; REPIN1; STAT5A; STAT5B; TCF3; TEF; TFAP4.